# HNF4G (hepatocyte nuclear factor 4 gamma)

Organism: Homo sapiens
Source: ChEA3 tissue library, breast
Content: genes co-expressed with the factor in samples of this tissue

Co-expressed genes (300):
NMUR2, REG1A, MUC13, TRIM31, LGALS4, WARS1, TM4SF4, IRF1, KRT20, NTSR1, GCNT3, SFTA2, BATF2, CLRN3, ITPKA, MYRF, URI1, SCN1A, RP11-745A24.3, NUB1, GBP1, ANXA10, RPS20P20, MGAM2, TRIM15,
IL22RA1, C19orf12, TGM3, XXBAC-BPG170G13.31, ZNF114, SPINK1, PHF24, HRH4, TAP1, RIC3, CYP2W1, PIEZO1P2, PTPRH, LGALS17A, HKDC1, GBP4, SENP8, CABYR, SCN11A, TCAM1P, WTAPP1, ADGRG2, USP17L20, HOXB9, RP11-364B6.2,
ODCP, RP11-321E2.11, ZNF215, ACTL8, RDH8, WFDC12, CC2D2B, WFDC8, KIAA1958, RP11-307F22.2, CALML4, RP5-926E3.1, PMM2P1, CXCL11, AC073551.1, CYP2A7P1, AC130360.8, PTPN5, ASIC4, GBP7, APOC1P1, ANKRD7, MTATP6P9, ETV7, CTC-448F2.6,
CHRNB4, RP4-764D2.1, EFNA2, AL365202.1, ZNF461, SNIP1, OR6K2, OR4F16, OR4F29, FOXI3, LAP3, FBXO43, OR9K2, RPL21P135, CNDP2, LRRC37A9P, MAP1LC3C, HYKK, YARS1, BCL2L14, RFPL1, SPACA9, TUBB4AP1, NAIF1, RP11-169E6.3,
NICN1, PEX26, VSTM2B, PRSS55, ADGB, DNAJB8, ZNF470, FAM181B, RP11-432M8.10, MITD1, TMEM105, CIAPIN1P, HNRNPA1P74, CABYRP1, RP11-583F24.6, FUT4, DEFB115, USP17L3, COLGALT2, DNAH2, IL18RAP, P2RX3, RP11-17M15.2, CTD-2535P7.2, IGSF22,
COQ5, RP11-529A4.15, XTBD1, FAM47C, CLCP1, SALL1P1, RP11-453N3.1, CSNK1A1P1, SNX19P2, FAM163B, KIF18BP1, CH507-254M2.4, FRMPD1, SLC25A6P6, RP11-598O12.1, RP11-562I5.1, RP4-800O15.3, CCNE1, AC073869.2, ATP1B4, RP1-278E11.3, RP11-93B21.1, SLC9A3P3, ANKRD60, RP11-506B6.5,
OR4C13, MTCYBP17, RP11-728L1.1, CHEK2P4, RP11-810F22.1, RP11-177C12.4, CACNB1, RP11-1437A8.7, RP11-23E10.7, TRIM68, SHPK, RPS27P5, RP11-383G10.1, RP11-702L6.1, CCDC192, RP11-206P5.1, AL672296.1, TUBB4BP5, RP11-15J23.1, LIN28AP1, RP11-589C21.1, OR52Y1P, RPL7AP25, BEAN1, LRIT2,
KRTAP22-1, PTGER4P2, VENTXP2, RP11-292K15.2, RP4-809F18.1, RP11-530I17.2, RP11-342M3.2, RP11-68E19.1, RP11-349A22.2, REXO1L9P, ZCCHC9, RP11-266E8.2, GAPDHP53, GU182343.1, KRT8P46, LL0XNC01-37G1.2, CTB-164L20.1, NOC2LP2, FAM166AP1, AC130709.1, ARF1P1, RP5-933K21.2, ASH2LP1, RP11-16P20.2, OR4G11P,
CYMP, RP11-261C10.8, DUXAP7, MPTX1, DTX3L, CHP2, FMO10P, EXD1, TRIM51CP, OR5BC1P, CD2AP, KNCN, IGHVIV-44-1, SLC9A7P1, CTC-394G3.2, FAM90A2P, TRIM64C, RP11-312A15.1, CEACAM22P, OR2M4, RP11-476I15.5, MC3R, KRT19P3, CYP1D1P, MUC21,
RPL23AP73, SP140L, TF, ZFR2, IQCF2, OR4F14P, ATP6V0A2, ZNF734P, RP11-299H22.3, OR10T2, AC006355.3, PRAMEF28P, RP11-551G24.3, CES5A, RP13-539F13.2, HOXB2, CACNG3, RIMS2, OR5AN2P, ZNF684, ACTN4P2, RP11-882I15.1, RHEBL1, OPN1LW, ZNF826P,
HIPK2, PRSS1, PGAM4P1, DPRXP7, LL22NC03-23C6.12, MTCO2P7, ACSL6, MTATP6P27, HM13, RP11-509P12.1, ODAD2, RFC5P1, ZNF665, NLRP14, HCG4P5, AC023347.2, ATP5MC1P7, DPPA5, PGAM1P12, PRAMEF4, OCA2, RPS19P6, CDK15, MYRFL, WDR82P1,
RP11-467J12.3, OR1R1, ARIH2OS, PGAM1P1, TMEM236, RP5-859M6.1, PRG2, SPMIP8, RP11-646I6.3, TSPAN32, RP11-1166P10.1, CHAC1, RAET1K, DTWD2, AC097374.2, ART4, CDCA4P2, OPCML, RP11-432M8.20, OR2U1P, OR4K8P, IDO2, RPS26P30, XKR4, ZIM3
